# 156 min post first-cleavage Ce

Organism: Caenorhabditis elegans
Source: WormBase development annotations

The time period encompassing the 156th minute post first cleavage at 20 Centigrade with respect to Sulston's lineage tree.

Genes expressed at this stage: WBPaper00040986 (97):
- alr-1 (Homeobox ARX homolog alr-1)
- aptf-4 (Transcription factor aptf-4)
- attf-2 (AT hook Transcription Factor family)
- B0310.2 (C2H2-type domain-containing protein;Putative zinc finger protein B0310.2)
- C25D7.10 (TPT domain-containing protein)
- C50F7.5 (Basic proline-rich protein)
- cdc-5L (Cell division cycle 5-like protein)
- ceh-21 (Homeobox protein ceh-21)
- ceh-27 (Homeobox domain-containing protein)
- ceh-32 (Homeobox protein ceh-32)
- ceh-36 (Homeobox protein ceh-36)
- ceh-43 (Homeobox domain-containing protein;Homeobox protein ceh-43)
- ceh-6 (Homeobox protein ceh-6)
- cep-1 (Transcription factor cep-1)
- cnd-1 (Neurogenic differentiation factor 1)
- cwn-1 (Protein Wnt-1)
- dhhc-10 (Palmitoyltransferase)
- die-1 (C2H2-type domain-containing protein)
- dpl-1 (Transcription factor dpl-1)
- dsl-1 (Delta-like protein dsl-1)
- dve-1 (Homeobox protein dve-1)
- eef-1A.1 (Elongation factor 1-alpha)
- egl-27 (Egg-laying defective protein 27;GATA-type domain-containing protein)
- egl-5 (Homeobox protein egl-5)
- elt-1 (GATA-type domain-containing protein;Transcription factor elt-1)
- elt-2 (Transcription factor elt-2)
- elt-6 (Transcription factor elt-6)
- elt-7 (Transcription factor elt-7)
- end-1 (GATA-type domain-containing protein)
- end-3 (GATA-type domain-containing protein)
- eor-1 (C2H2-type domain-containing protein;Zinc finger protein)
- F16B12.6 (DUF7747 domain-containing protein)
- F21D5.9 (C2H2-type domain-containing protein)
- F38C2.7 (C3H1-type domain-containing protein)
- fkh-4 (Forkhead box protein fkh-4)
- gadr-1 (pseudo)
- glp-1 (glp-1/Notch intracellular domain)
- his-72 (Histone H3.3 type 2)
- hlh-1 (Myoblast determination protein 1 homolog)
- hlh-26 (Helix-loop-helix protein 26)
- hlh-3 (Helix-loop-helix protein 3)
- hmg-1.2 (High mobility group protein 1.2)
- hmg-11 (HMG)
- hnd-1 (Hand transcription factor 1)
- hsp-3 (Heat shock 70 kDa protein C)
- irx-1 (Putative iroquois-class homeodomain protein irx-1)
- isw-1 (Chromatin-remodeling complex ATPase chain isw-1)
- lin-1 (ETS domain-containing protein)
- lin-11 (Protein lin-11)
- lin-13 (Zinc finger protein lin-13)
- lin-26 (Transcription factor lin-26)
- lin-39 (Homeobox protein lin-39)
- lir-2 (C2H2-type domain-containing protein)
- lsy-27 (Zinc finger protein lsy-27)
- mab-5 (Homeobox protein mab-5)
- mep-1 (MOG interacting and ectopic P-granules protein 1)
- mir-57 (ncRNA)
- mml-1 (BHLH domain-containing protein;Protein WBSCR14 homolog)
- moe-3 (CCCH-type zinc finger protein moe-3)
- myrf-2 (Myelin regulatory factor homolog 2, N-terminal)
- nfyb-1 (Nuclear transcription factor Y subunit nfyb-1)
- nhr-2 (Nuclear hormone receptor family member nhr-2)
- nhr-25 (Nuclear hormone receptor family member nhr-25)
- nhr-57 (Nuclear hormone receptor family member nhr-57)
- nhr-69 (Nuclear hormone receptor family member nhr-69)
- nhr-79 (Nuclear hormone receptor family member nhr-79;Nuclear receptor domain-containing protein)
- nob-1 (Homeobox protein nob-1)
- pal-1 (Homeobox protein pal-1)
- pax-3 (Paired box protein 3 homolog)
- pbrm-1 (Bromo domain-containing protein;HMG box domain-containing protein)
- pes-1 (Forkhead box protein pes-1)
- pgp-2 (ABC-type xenobiotic transporter)
- pgp-3 (Multidrug resistance protein pgp-3)
- pha-4 (Defective pharyngeal development protein 4)
- R144.3 (C2H2-type domain-containing protein)
- ref-1 (Regulator of fusion ref-1)
- ref-2 (Zinc finger transcription factor ref-2)
- saeg-2 (Suppressor of activated egl-4 protein 2)
- sdc-2 (Sex determination and dosage compensation protein sdc-2)
- sdz-28 (BTB domain-containing protein)
- sdz-38 (C2H2-type domain-containing protein)
- sea-1 (T-box transcription factor 18)
- skr-8 (Skp1-related protein)
- sma-9 (Transcription factor sma-9)
- sup-37 (C2H2-type domain-containing protein)
- swsn-7 (ARID domain-containing protein;SWI/SNF chromatin remodeling complex subunit swsn-7)
- T22C8.3 (C2H2-type domain-containing protein)
- tbx-11 (Putative T-box protein 11)
- tbx-37 (T-box protein 37)
- tbx-38 (T-box protein 38)
- tbx-8 (T-box transcription factor tbx-8)
- tbx-9 (T-box transcription factor tbx-9)
- tlp-1 (Zinc finger protein tlp-1)
- tps-2 (Alpha,alpha-trehalose-phosphate synthase;Trehalose-6-phosphate phosphatase C-terminal domain-containing protein)
- unc-130 (Forkhead box protein unc-130)
- zip-9 (BZIP domain-containing protein)
- ZK185.1 (C2H2-type domain-containing protein;Coiled-coil domain-containing protein 52)

Identifier: WBls:0000267
Parent terms: is a occurrent; is a C. elegans life stage occurring during gastrulation; part of gastrulating embryo Ce
